# neuron to neuron synapse

Organism: Homo sapiens
Source: Harmonizome dataset GO Cellular Component Annotations 2023
Set type: cellular component
Association: gene-cellular component associations from curated gene annotations
Measurement: association by literature curation

Genes (11):
ARFGEF2, ATP1A3, ATP1B2, GRIA2, GRM7, NLGN1, PDYN, RS1, SLC1A1, SLC39A3, SLC4A8

Link: http://amigo.geneontology.org/amigo/term/GO:0098984
